TG(20:2n6/22:6(4Z,7Z,10Z,13Z,16Z,19Z)/22:6(4Z,7Z,10Z,13Z,16Z,19Z))
Homo sapiens, Harmonizome dataset HMDB Metabolites of Enzymes

Link: http://www.hmdb.ca/metabolites/HMDB53639
Set type: metabolite
Association: protein-metabolite associations by manual literature curation
Measurement: association by literature curation

Genes (34):
APOA1, APOA4, APOA5, APOB, APOC3, APOE, CD36, CEL, CES1, CETP, CPT1A, CPT1B, CPT2, DGAT1, DGAT2, LIPA, LIPC, LIPE, LIPF, LIPG, LPL, MGLL, MOGAT1, MOGAT2, MOGAT3,
MTTP, P4HB, PLB1, PNLIP, PNLIPRP1, PNLIPRP2, PNPLA3, PNPLA4, SLC27A1
